# TG(18:1(11Z)/20:2n6/20:5(5Z,8Z,11Z,14Z,17Z))

Organism: Homo sapiens
Source: Harmonizome dataset HMDB Metabolites of Enzymes
Set type: metabolite
Association: protein-metabolite associations by manual literature curation
Measurement: association by literature curation

Genes (34):
APOA1, APOA4, APOA5, APOB, APOC3, APOE, CD36, CEL, CES1, CETP, CPT1A, CPT1B, CPT2, DGAT1, DGAT2, LIPA, LIPC, LIPE, LIPF, LIPG, LPL, MGLL, MOGAT1, MOGAT2, MOGAT3,
MTTP, P4HB, PLB1, PNLIP, PNLIPRP1, PNLIPRP2, PNPLA3, PNPLA4, SLC27A1

Link: http://www.hmdb.ca/metabolites/HMDB49446
